# AC107081.5

Organism: Homo sapiens
Source: miEAA, NPInter precursor

microRNAs (4):
hsa-mir-181c hsa-mir-150 hsa-mir-181d hsa-mir-206
